Organism: Homo sapiens
Source: miEAA, miRTarBase mature

microRNAs (21):
hsa-miR-1-3p hsa-miR-1249-5p hsa-miR-149-3p hsa-miR-206 hsa-miR-3126-5p hsa-miR-4510 hsa-miR-4668-3p hsa-miR-4668-5p hsa-miR-4728-5p hsa-miR-5584-5p hsa-miR-6127 hsa-miR-6129 hsa-miR-613 hsa-miR-6130 hsa-miR-6133 hsa-miR-6505-5p hsa-miR-6785-5p hsa-miR-6797-5p hsa-miR-6834-5p hsa-miR-6875-5p hsa-miR-6883-5p

microRNA set: VSTM5
